Term: ICD10:C75
Species: Homo sapiens
Database: DISEASES (Jensen lab), knowledge channel; confidence from 1 to 5

Genes annotated directly (1):
- CDC73 (cell division cycle 73): confidence 5, MedlinePlus

Genes annotated directly: confidence 4, AmyCo (7):
APOE CHGB CALCA APOA4 APCS PRL CALCB
